Disease: Dysarthria
Species: Homo sapiens
Database: Rat Genome Database disease ontology annotations
Description: Disorders of speech articulation caused by imperfect coordination of pharynx, larynx, tongue, or face muscles. This may result from CRANIAL NERVE DISEASES; NEUROMUSCULAR DISEASES; CEREBELLAR DISEASES; BASAL GANGLIA DISEASES; BRAIN STEM diseases; or diseases of the corticobulbar tracts (see PYRAMIDAL TRACTS). The cortical language centers are intact in this condition. (From Adams et al., Principles of Neurology, 6th ed, p489)
Identifier: DOID:9001722
Synonyms: Dysarthoses; Dysarthosis; Dysarthrias; Flaccid Dysarthria; Flaccid Dysarthrias; Guttural Dysarthria
Parent terms: is a articulation disorder
Child terms with annotated genes: sensory ataxic neuropathy, dysarthria, and ophthalmoparesis (5); Leukoencephalopathy, Motor Delay, Spasticity, and Dysarthria Syndrome (1); Worster-Drought Syndrome (1)
Evidence codes: EXP inferred from experiment; IAGP association of genotype and phenotype

Genes annotated directly (94):
- AARS2 (alanyl-tRNA synthetase 2, mitochondrial): IAGP from ClinVar PMID:25741868
- ABCD4 (ATP binding cassette subfamily D member 4): IAGP from ClinVar; IAGP from ClinVar PMID:28492532
- ACTB (actin beta): IAGP from ClinVar PMID:12325076
- ACTL6A (actin like 6A): IAGP from ClinVar PMID:25741868
- ADCY5 (adenylate cyclase 5): IAGP from ClinVar; IAGP from ClinVar PMID:11310626; IAGP from ClinVar PMID:24700542
- ADGRV1 (adhesion G protein-coupled receptor V1): IAGP from ClinVar PMID:25741868
- ALDH18A1 (aldehyde dehydrogenase 18 family member A1): IAGP from ClinVar PMID:21739576; IAGP from ClinVar PMID:25741868
- ALS2 (alsin Rho guanine nucleotide exchange factor ALS2): IAGP from ClinVar PMID:25741868
- ARFGEF1 (ARF guanine nucleotide exchange factor 1): IAGP from ClinVar PMID:25741868
- ATM (ATM serine/threonine kinase): IAGP from ClinVar PMID:11526498; IAGP from ClinVar PMID:23807571
- ATP13A2 (ATPase cation transporting 13A2): IAGP from ClinVar; IAGP from ClinVar PMID:16964263; IAGP from ClinVar PMID:25741868
- ATP1A3 (ATPase Na+/K+ transporting subunit alpha 3): IAGP from ClinVar PMID:15260953; IAGP from ClinVar PMID:20301294
- ATP7B (ATPase copper transporting beta): IAGP from ClinVar PMID:25741868
- C19orf12 (chromosome 19 open reading frame 12): IAGP from ClinVar PMID:21981780
- CACNA1A (calcium voltage-gated channel subunit alpha1 A): IAGP from ClinVar PMID:10024348; IAGP from ClinVar PMID:19344873; IAGP from ClinVar PMID:25741868; 1 more
- CACNA1G (calcium voltage-gated channel subunit alpha1 G): IAGP from ClinVar PMID:25741868
- CAPN1 (calpain 1): IAGP from ClinVar PMID:17576681; IAGP from ClinVar PMID:25741868
- CDK5RAP2 (CDK5 regulatory subunit associated protein 2): IAGP from ClinVar PMID:25741868
- CHCHD10 (coiled-coil-helix-coiled-coil-helix domain containing 10): IAGP from ClinVar PMID:24934289
- CHD2 (chromodomain helicase DNA binding protein 2): IAGP from ClinVar PMID:25741868
- CLN5 (CLN5 lysosomal BMP synthase): IAGP from ClinVar PMID:18414213
- COQ8A (coenzyme Q8A): IAGP from ClinVar PMID:22036850
- CPLANE1 (ciliogenesis and planar polarity effector complex subunit 1): IAGP from ClinVar PMID:24178751
- CPT2 (carnitine palmitoyltransferase 2): IAGP from ClinVar PMID:10090476
- CTNNB1 (catenin beta 1): IAGP from ClinVar PMID:24668549; IAGP from ClinVar PMID:25741868
- EBF3 (EBF transcription factor 3): IAGP from ClinVar PMID:25741868
- ECHS1 (enoyl-CoA hydratase, short chain 1): IAGP from ClinVar PMID:16199547
- EFL1 (elongation factor like GTPase 1): IAGP from ClinVar PMID:25741868
- EIF2AK2 (eukaryotic translation initiation factor 2 alpha kinase 2): IAGP from ClinVar PMID:25741868
- ERCC4 (ERCC excision repair 4, endonuclease catalytic subunit): IAGP from ClinVar PMID:20221251
- F5 (coagulation factor V): IAGP PMID:15026880
- FA2H (fatty acid 2-hydroxylase): IAGP from ClinVar PMID:20853438; IAGP from ClinVar PMID:25741868
- FAM111B (FAM111 trypsin like peptidase B): IAGP from ClinVar PMID:25741868
- GNAL (G protein subunit alpha L): IAGP from ClinVar PMID:32581362
- GNAO1 (G protein subunit alpha o1): IAGP from ClinVar PMID:25741868
- GNB1 (G protein subunit beta 1): IAGP from ClinVar PMID:19344873
- HARS1 (histidyl-tRNA synthetase 1): IAGP from ClinVar PMID:25741868
- HTRA1 (HtrA serine peptidase 1): IAGP from ClinVar PMID:25741868
- IRF2BPL (interferon regulatory factor 2 binding protein like): IAGP from ClinVar PMID:25741868
- ITPR1 (inositol 1,4,5-trisphosphate receptor type 1): IAGP from ClinVar PMID:12824425
- KCNC1 (potassium voltage-gated channel subfamily C member 1): IAGP from ClinVar PMID:25401298
- KCNC3 (potassium voltage-gated channel subfamily C member 3): IAGP from ClinVar PMID:16501573; IAGP from ClinVar PMID:28492532
- KMT2B (lysine methyltransferase 2B): IAGP from ClinVar; IAGP from ClinVar PMID:25741868; IAGP from ClinVar PMID:32581362
- KMT2D (lysine methyltransferase 2D): IAGP from ClinVar PMID:28492532
- LAMA2 (laminin subunit alpha 2): IAGP from ClinVar PMID:25741868
- LRP5 (LDL receptor related protein 5): IAGP from ClinVar PMID:25741868
- MAPK8IP3 (mitogen-activated protein kinase 8 interacting protein 3): IAGP from ClinVar PMID:25741868
- MRE11 (MRE11 double strand break repair nuclease): IAGP from ClinVar PMID:23080121; IAGP from ClinVar PMID:25741868
- MT-TK (mitochondrially encoded tRNA lysine): IAGP from ClinVar PMID:12784281
- MYH7 (myosin heavy chain 7): IAGP from ClinVar PMID:20474083; IAGP from ClinVar PMID:25741868
- MYORG (myogenesis regulating glycosidase): IAGP from ClinVar PMID:25741868
- NEB (nebulin): IAGP from ClinVar PMID:24033266
- NPC1 (NPC intracellular cholesterol transporter 1): EXP from CTD PMID:21273508
- NUDT2 (nudix hydrolase 2): IAGP from ClinVar PMID:25741868
- NUS1 (NUS1 dehydrodolichyl diphosphate synthase subunit): IAGP from ClinVar PMID:25741868
- PDE8B (phosphodiesterase 8B): EXP from CTD PMID:20085714
- PHIP (PHIP subunit of CUL4-Ring ligase complex): IAGP from ClinVar PMID:25741868
- PMM2 (phosphomannomutase 2): IAGP from ClinVar PMID:10386614
- PMPCA (peptidase, mitochondrial processing subunit alpha): IAGP from ClinVar PMID:26657514
- PNPLA6 (patatin like domain 6, lysophospholipase): IAGP from ClinVar PMID:25033069; IAGP from ClinVar PMID:25741868
- POLR3A (RNA polymerase III subunit A): IAGP from ClinVar PMID:25741868
- POLR3B (RNA polymerase III subunit B): IAGP from ClinVar PMID:25339210
- PPP2R5C (protein phosphatase 2 regulatory subunit B'gamma): IAGP from ClinVar PMID:25741868
- RAB3A (RAB3A, member RAS oncogene family): IAGP from ClinVar PMID:25741868
- RAI1 (retinoic acid induced 1): IAGP from ClinVar PMID:25741868
- RERE (arginine-glutamic acid dipeptide repeats): IAGP from ClinVar PMID:25741868
- RNASEH1 (ribonuclease H1): IAGP from ClinVar PMID:25741868
- RRM2B (ribonucleotide reductase regulatory TP53 inducible subunit M2B): IAGP from ClinVar PMID:23107649
- RTN4IP1 (reticulon 4 interacting protein 1): IAGP from ClinVar PMID:28492532
- RYR1 (ryanodine receptor 1): IAGP from ClinVar PMID:25741868
- SACS (sacsin molecular chaperone): IAGP from ClinVar PMID:25741868
- SBDS (SBDS ribosome maturation factor): IAGP from ClinVar PMID:12496757
- SCN2A (sodium voltage-gated channel alpha subunit 2): IAGP from ClinVar PMID:18414213
- SCN8A (sodium voltage-gated channel alpha subunit 8): IAGP from ClinVar PMID:25741868
- SET (SET nuclear proto-oncogene): IAGP from ClinVar PMID:25741868
- SETX (senataxin): IAGP from ClinVar PMID:17576681
- SMC1A (structural maintenance of chromosomes 1A): IAGP from ClinVar PMID:25741868
- SNAPC4 (small nuclear RNA activating complex polypeptide 4): IAGP from ClinVar PMID:36965478
- SPG11 (SPG11 vesicle trafficking associated, spatacsin): IAGP from ClinVar PMID:18079167; IAGP from ClinVar PMID:19105190; IAGP from ClinVar PMID:25741868
- SPG7 (SPG7 matrix AAA peptidase subunit, paraplegin): IAGP from ClinVar PMID:16534102; IAGP from ClinVar PMID:25741868
- SPOP (speckle type BTB/POZ protein): IAGP from ClinVar PMID:25741868
- SURF1 (SURF1 cytochrome c oxidase assembly factor): IAGP from ClinVar PMID:17576681
- SYNCRIP (synaptotagmin binding cytoplasmic RNA interacting protein): IAGP from ClinVar PMID:25741868
- SYNE1 (spectrin repeat containing nuclear envelope protein 1): IAGP from ClinVar PMID:17159980
- SYNJ1 (synaptojanin 1): IAGP from ClinVar PMID:23804563
- TAFAZZIN (tafazzin, phospholipid-lysophospholipid transacylase): IAGP from ClinVar PMID:25741868
- TANC2 (tetratricopeptide repeat, ankyrin repeat and coiled-coil containing 2): IAGP from ClinVar PMID:25741868
- TANGO2 (transport and golgi organization 2 homolog): IAGP from ClinVar PMID:25741868; IAGP from ClinVar PMID:26805781
- TARDBP (TAR DNA binding protein): IAGP from ClinVar PMID:18309045
- TBC1D24 (TBC1 domain family member 24): IAGP from ClinVar PMID:24033266
- THAP1 (THAP domain containing 1): IAGP from ClinVar PMID:25741868
- TTC19 (tetratricopeptide repeat domain 19): IAGP from ClinVar PMID:25741868
- TUBB4A (tubulin beta 4A class IVa): IAGP from ClinVar PMID:24785942
- UNC13A (unc-13 homolog A): IAGP from ClinVar PMID:25741868

Genes annotated directly: IAGP from ClinVar (13):
- ANKRD11 (ankyrin repeat domain 11)
- BDP1 (BDP1 general transcription factor IIIB subunit)
- ELOVL4 (ELOVL fatty acid elongase 4)
- ELOVL5 (ELOVL fatty acid elongase 5)
- FITM2 (fat storage inducing transmembrane protein 2)
- FUS (FUS DNA/RNA binding protein)
- KMT2A (lysine methyltransferase 2A)
- METTL23 (methyltransferase 23, arginine)
- PMPCB (peptidase, mitochondrial processing subunit beta)
- SKOR2 (SKI family transcriptional corepressor 2)
- SLC17A5 (solute carrier family 17 member 5)
- SPAST (spastin)
- STUB1 (STIP1 homology and U-box containing protein 1)

Further genes annotated to more specific terms (7):
- FBN2 (fibrillin 2)
- TMTC4 (transmembrane O-mannosyltransferase targeting cadherins 4)
- ABCA2 (ATP binding cassette subfamily A member 2)
- EIF2AK1 (eukaryotic translation initiation factor 2 alpha kinase 1)
- PRICKLE2 (prickle planar cell polarity protein 2)
- POLG (DNA polymerase gamma, catalytic subunit)
- TWNK (twinkle mtDNA helicase)
